Disease: cone dystrophy
Species: Homo sapiens
Database: Alliance of Genome Resources disease annotations
Description: A retinal disease that is characterized by the loss of cone cells, the photoreceptors responsible for both central and color vision.
Identifier: DOID:0050795
Synonyms: retinal cone dystrophy
Parent terms: is a retinal disease
Child terms with annotated genes: cone dystrophy with supernormal rod responses (1); retinal cone dystrophy 4 (1); achromatopsia 6 (1)
Evidence codes: IEA electronic annotation

Associated genes (1):
- YAP1 (Yes1 associated transcriptional regulator): implicated via orthology, IEA based on Yap1 (Mmu)

Further genes annotated to more specific terms (3):
CACNA2D4, KCNV2, PDE6H
